GO term: peptide receptor activity
Species: Danio rerio
Database: Gene Ontology annotations
Description: Combining with an extracellular or intracellular peptide to initiate a change in cell activity.
Identifier: GO:0001653
Parent terms: is a signaling receptor activity
Child terms with annotated genes: G protein-coupled peptide receptor activity (89); natriuretic peptide receptor activity (2); opioid growth factor receptor activity (4)
Aspect: molecular function
Evidence codes: IBA biological aspect of ancestor; IDA direct assay

Genes annotated directly (4):
- gucy2d (guanylate cyclase 2D, retinal): enables, IBA
- pth2ra (parathyroid hormone 2 receptor a): enables, IDA PMID:15297442
- gucy2g (guanylate cyclase 2g): enables, IBA
- npr1b (natriuretic peptide receptor 1b): enables, IBA

Further genes annotated to more specific terms (95):
- npffr2a (neuropeptide FF receptor 2a)
- uts2r4 (urotensin-2 receptor 4)
- vipr1a (vasoactive intestinal peptide receptor 1a)
- oxtra (oxytocin receptor a)
- sstr1a (somatostatin receptor 1a)
- npbwr2b (neuropeptides B/W receptor 2b)
- oprl1 (opiate receptor-like 1)
- ednrbb (endothelin receptor type Bb)
- npy8ar (neuropeptide Y receptor Y8a)
- npy1r (neuropeptide Y receptor Y1)
- nmur1a (neuromedin U receptor 1a)
- rxfp2l (relaxin family peptide receptor 2, like)
- oprm1 (opioid receptor, mu 1)
- gpr139 (G protein-coupled receptor 139)
- sstr3a (somatostatin receptor 3a)
- calcrl2 (calcitonin receptor-like 2)
- ogfr (opioid growth factor receptor)
- cckbra (cholecystokinin B receptor a)
- uts2r1 (urotensin 2 receptor 1)
- crhr2 (corticotropin releasing hormone receptor 2)
- mc2r (melanocortin 2 receptor)
- npffr1l3 (neuropeptide FF receptor 1 like 3)
- bdkrb2 (bradykinin receptor B2)
- avpr2ab (arginine vasopressin receptor 2a, duplicate b)
- sstr3b (somatostatin receptor 3b)
- sstr1b (somatostatin receptor 1b)
- npr3 (natriuretic peptide receptor 3)
- gpr83 (G protein-coupled receptor 83)
- bdkrb1 (bradykinin receptor B1)
- npr2 (natriuretic peptide receptor 2)
- rxfp2b (relaxin family peptide receptor 2b)
- galr2a (galanin receptor 2a)
- ltb4r2a (leukotriene B4 receptor 2a)
- grpr (gastrin releasing peptide receptor)
- mc5rb (melanocortin 5b receptor)
- gpr37a (G protein-coupled receptor 37a)
- lgr6 (leucine rich repeat containing G protein-coupled receptor 6)
- ltb4r2b (leukotriene B4 receptor 2b)
- nmur1b (neuromedin U receptor 1b)
- f2r2.1 (coagulation factor II thrombin receptor 2.1)
- agtr1b (angiotensin II receptor, type 1b)
- mc5ra (melanocortin 5a receptor)
- sstr2b (somatostatin receptor 2b)
- f2r2.2 (coagulation fac2tor II thrombin receptor 2)
- galr1b (galanin receptor 1b)
- npy2rl (neuropeptide Y receptor Y2, like)
- calcrlb (calcitonin receptor like receptor b)
- aplnrb (apelin receptor b)
- agtr1a (angiotensin II receptor, type 1a)
- gipr (gastric inhibitory polypeptide receptor)
- uts2r5 (urotensin-2 receptor 5)
- f2rl2 (coagulation factor II thrombin receptor like 2)
- galr1a (galanin receptor 1a)
- avpr2aa (arginine vasopressin receptor 2a, duplicate a)
- oxtrb (oxytocin receptor b)
- gpr37l1b (G protein-coupled receptor 37 like 1b)
- ogfrl1 (opioid growth factor receptor-like 1)
- f2rl1.2 (F2R like trypsin receptor 1, tandem duplicate 2)
- calcr (calcitonin receptor)
- gpr37l1a (G protein-coupled receptor 37 like 1a)
- ednrab (endothelin receptor type Ab)
- cckbrb (cholecystokinin B receptor b)
- glp2r (glucagon like peptide 2 receptor)
- sstr2a (somatostatin receptor 2a)
- f2rl1.1 (F2R like trypsin receptor 1, tandem duplicate 1)
- si:dkey-63b1.1 (si:dkey-63b1.1)
- qrfprb (pyroglutamylated RFamide peptide receptor b)
- gpr25 (G protein-coupled receptor 25)
- nmbr (neuromedin B receptor)
- si:dkey-163m14.2 (si:dkey-163m14.2)
- mlnr (motilin receptor)
- npy2r (neuropeptide Y receptor Y2)
- gcgra (glucagon receptor a)
- gal (galanin and GMAP prepropeptide)
- ednrba (endothelin receptor type Ba)
- npbwr2a
- gpr37b (G protein-coupled receptor 37b)
- nmur3 (neuromedin U receptor 3)
- mc3r (melanocortin 3 receptor)
- ogfr1 (opioid growth factor receptor 1)
- tacr2 (tachykinin receptor 2)
- crhr1 (corticotropin releasing hormone receptor 1)
- sstr5 (somatostatin receptor 5)
- avpr2b.1 (arginine vasopressin receptor 2b, tandem duplicate, 1)
- galr2b (galanin receptor 2b)
- oprd1a (opioid receptor, delta 1a)
- ogfr2 (opioid growth factor receptor 2)
- aplnra (apelin receptor a)
- aplnr2 (apelin receptor 2)
- mrap (melanocortin 2 receptor accessory protein)
- ntsr1 (neurotensin receptor 1 (high affinity))
- si:dkey-163m14.6 (si:dkey-163m14.6)
- pth2rb (parathyroid hormone 2 receptor b)
- cckar (cholecystokinin A receptor)
- mc4r (melanocortin 4 receptor)
